Relations of Homo sapiens PRSS41 in MSigDB transcription factor motif sets, through Pathway Commons

PRSS41 has its expression controlled by ZEB1.